DR1 (down-regulator of transcription 1)
Homo sapiens, ChEA3 tissue library, urinary

Content: genes co-expressed with the factor in samples of this tissue

Co-expressed genes (300):
GPATCH2, SLC30A7, MMACHC, ZNF284, ZNF100, RNASEH2B, TTC39C, PGBD4, MTHFD2P1, BROX, FAM76A, EFR3B, GDPGP1, ZNF652, DCLRE1C, LRRC37A, NHLRC2, PPIL6, BAG4, WDR36, HMGN1P14, RPGRIP1, SERAC1, PPM1N, ERCC4,
TTF2, RPS3AP46, ORC2, CPSF2, CEP97, GPR35, FANCD2, BCDIN3D, NAA25, TOX4, CFAP157, RP11-93O17.2, SRGAP2B, ITGB3BP, ACVR2B, DDX52, NIFKP4, RP11-43P5.1, MCM9, MYOG, GEN1, OPRK1, GDAP2, TASOR, QTRT2,
ZNF333, ABC7-42418200C9.1, S100PBP, AICDA, NEK4, CELF5, MSX1, ZNF66, MIR9-1HG, SELENOI, RHD, RP11-350G24.2, USP37, INTS6, SENP2, PCNX2, DCUN1D3, EXOC8, RAD51C, TIAL1, ZNF621, DIS3, ZNF543, VHL, NSUN4,
PCDHB1, ZMYM1, ZRANB3, WDR3, AFG2A, GSTCD, MCM8, CYCSP35, SPICE1, RAD1, DDI2, ZNF207, GPR85, MYSM1, UTP25, MRPS30, GPATCH11, ZNF678, RSRC1, MEIOC, POLR1A, ANGEL2, CLCC1, CEP57L1, ZNF530,
NMD3, METTL8, DCAF16, TMEM33, TIMM50, THUMPD2, PPIE, GK5, KRR1, ERI2, G2E3, ZNF714, MMS22L, SENP5, CLASP2, WNT3, SLX4IP, USP33, UBTFL9, SIKE1, ADAT2, ZYG11B, ZNF587B, PUS7L, POU2F1,
RP11-823P9.3, THADA, COA7, XRCC2, RP11-124L9.1, GUF1, TBC1D31, PPARGC1B, KRTAP5-4, UBE3D, NUP155, ZNF107, RBM15, U2SURP, LIG3, ZNF546, SRPK1, WDR43, NUFIP2, ZNF507, DLEU1, ALG10B, ANAPC1, SYDE2, CDKL1,
SCRN3, ZNF619, CRB1, SLC25A48, ICE2, NEU3, SFI1, CNDP1, NAA15, FIRRM, PDE12, DDX18, RGPD8, SPRTN, CPEB1, MTARC1, SNRNP48, XPO1, NUP50, SCUBE1, GTF3C3, EDRF1, TRMT5, ADNP, G3BP1,
ATR, ZNF776, IREB2, HAUS3, WDR33, FANCM, RBBP4, ZBTB24, CCSAP, ARIH1, TTL, SFT2D2, GPSM2, ZNF551, UTP15, ESCO2, SLC22A9, GNL3L, CRLF3, CENPL, RRP15, SUV39H2, GMPS, MGA, AC109486.1,
ZGRF1, ZNF451, HACE1, ZNF708, ZZZ3, LMO3, ZNF644, CCR4, SASS6, FERRY3, ZNF8-ERVK3-1, CEP72, EXOG, WDR12, FAM234B, PIGM, SDC3, ACSBG1, ALG6, NGLY1, CCDC162P, CEP135, SLC30A6, CCDC138, ZNF562,
METTL2A, PBRM1, GTPBP10, RBM41, NUP43, CNR2, RBM28, TATDN2P2, MTBP, CCNDBP1, RIF1, CELF4, ZBTB11, ZNF398, RP11-1023L17.2, SDE2, FAM110D, LHX4, LINS1, ZNF578, AF111168.1, SULT1A1, POLR1B, SMYD4, KPNB1,
PTCD2, ZNF736, TRIM27, ZBTB33, INTS7, UBE2FP3, ZNF514, PANK3, TBR1, COA1, GTF2H3, CHML, BRIP1, MTX3, ALG14, B3GALNT2, CCP110, PKN2, SLC35D4, KNL1, DNAJB7, SKA1, NPAT, ZNF688, SRP72P2,
SKP2, CCNC, ZFP30, ZNG1F, YRDCP1, NFXL1, TCEANC2, AQR, PAXIP1, CDK12, ZMYM6, ZNF786, ALMS1, MTREX, ZSCAN12, RAD51B, GPR157, SLC35A3, SUZ12P1, GINS3, AC074141.3, TUBE1, RWDD4P1, RAD18, FBXO45
